abnormal palatal rugae morphology
Mus musculus, Mouse Genome Informatics, Mammalian Phenotype annotations of single-gene genotypes

any structural anomaly in the series of transverse folds (ridges) of the mucosa located on the anterior third part of the secondary (hard) palate of most mammalian species; rugae are present on each side of the median palatal raphe and behind the incisive papillae, but their number and arrangement are species specific; together with the teeth and the tongue, rugae take part in mastication by helping to sense, hold and mash the food; rugae harbor various types of intraepithelial sensory structures (such as Merckel cells, corpuscular endings and free nerve endings), and play a sensory role when the food is pressed by the tongue against the hard palate

Identifier: MP:0009652
Synonyms: abnormal impressiones rugales morphology; abnormal palatal ridge morphology; abnormal palatine fold morphology; abnormal palatine rugae morphology; abnormal plica palatina transversa morphology; abnormal plica palatinae transversae morphology
Parent terms: is a abnormal hard palate morphology
Child terms with annotated genes: absent palatal rugae (2); decreased palatal rugae number (1)

Genes whose perturbation gives this phenotype (10):
- Ednrb (endothelin receptor type B): Ednrb<s-36Pub>/Ednrb<s-36Pub> PMID:17693063
- Tbx22 (T-box 22): Tbx22<tm1.1Sta>/Tbx22<tm1.1Sta> PMID:19648291; Tbx22<tm1.1Sta>/Y PMID:19648291
- Specc1l (sperm antigen with calponin homology and coiled-coil domains 1-like): Specc1l<em2Kumc>/Specc1l<em2Kumc> PMID:34302166; Specc1l<em3Kumc>/Specc1l<em3Kumc> PMID:34302166; Specc1l<em4Kumc>/Specc1l<em4Kumc> PMID:34302166
- Prickle1 (prickle planar cell polarity protein 1): Prickle1<m2Ingm>/Prickle1<m2Ingm> PMID:24689077
- Hyal2 (hyaluronoglucosaminidase 2): Hyal2<tm1.1Bfla>/Hyal2<tm1.1Bfla> PMID:28081210; Hyal2<tm1.1Bfla>/Hyal2<+> PMID:28081210
- Eda (ectodysplasin-A): Eda<Ta>/Eda<Ta> PMID:18028050; Eda<Ta-6J>/Eda<+> PMID:18028050; Eda<Ta-5J>/Eda<+> PMID:18028050; 2 more
- Tmem107 (transmembrane protein 107): Tmem107<tm1Lex>/Tmem107<tm1Lex> PMID:28954202
- Sostdc1 (sclerostin domain containing 1): Sostdc1<shk>/Sostdc1<shk> PMID:19782673
- Sirt1 (sirtuin 1): Sirt1<tm1Mcby>/Sirt1<tm1Mcby> PMID:28273169
- am (amputated): am/am PMID:7441149

Further genes annotated to more specific terms (3):
- Fgf10 (fibroblast growth factor 10)
- Chd7 (chromodomain helicase DNA binding protein 7)
- Fgfr2 (fibroblast growth factor receptor 2)
